Carcinoma
Homo sapiens, Enrichr library GeDiPNet 2023

Set type: genes associated with a disease
Resource: http://gedipnet.bicnirrh.res.in/

Genes (535):
CAPZB, GNAI2, KITLG, SLCO1B1, FDPS, ANXA4, RSPO1, SNCG, EEF1A1, PRKD1, MIR487B, MIR205, MEN1, ALCAM, CCN2, GLYCAM1, PGR, PTCH1, CDS1, VAMP8, NFE2L2, EGFR, HAL, TSC2, RHOA,
CASC15, TIAM1, SDHA, PGAM1, FRMD4A, TGFBR2, RPS20, MIR193A, SOX9, ACTB, NCOA3, NPPA, INSIG1, UBAC2, LDLR, MIR938, CA1, SEMA4A, TMC6, HRH4, KANK1, G0S2, CYP19A1, MIR409, CHEK2,
ESR2, LPL, RGS22, PDGFA, STAT5A, SCAF1, PTPN2, ANGPTL4, ID4, RNF113A, ASIP, VEGFA, KRT6B, CSNK2A1, ANXA1, BRCA1, MIR34B, TOMM40, PCNA, OGG1, CDH1, DNMT1, ATP7B, HAUS6, CDKN1C,
DBI, PALB2, BCL2L1, MSH2, HOXA10, CSF3, TGFB1, ITGB1, CSN2, TF, ACE, CNN3, MSH6, MIR34C, FBXW7, CASK, ANXA5, DNMT3B, ZFHX4-AS1, MYCN, BMPR1A, ERCC2, ATP11A, PSME1, MIR136,
MAPK3, CTNNB1, ENO1, HRAS, SERPINB3, S100A6, SUFU, SMG6, CCNH, CASP10, STAT5B, PTPN11, ALOX5, UBA1, EIF5A, VDAC2, UCP2, SLC45A2, ROBO1, SMO, BCL10, RBP4, MPZL1, COL7A1, PLCE1,
DTNBP1, OCA2, NR1I2, CPVL, TP53I3, COLEC10, TGM3, EZR, MVD, SPATA33, AKT1, FAN1, MIR302D, TKT, LGALS7, TMC8, CYP1A2, SDHB, PTBP1, TLE4, KMT2C, ABCB1, CIB1, PSENEN, MIR154,
KEAP1, C11orf65, TERT, NOTCH4, NDN, PRDX2, GHRL, CSN3, SRC, RCN1, HSBP1P2, NSMF, TMEM127, PRL, RCC2, TPM3, ANKRD11, SMC2, GAPDH, SASH1, EXO1, RECQL4, KCNQ1, RARB, STMN1,
SNRPD3, LIN7A, MPP1, ESR1, AQP3, ST6GAL1, DSPP, POLD1, HLA-DQA1, MAPK1, GAGE1, RACK1, CXCL8, MDH2, MS4A1, MIR222, RB1, FLACC1, HSPA8, CTSH, PRKDC, FOXP1, MRC2, FAS, GKN1,
AFAP1L2, CRYAB, GTF2E2, GPR183, MMP9, RUNX3, SDHC, LPP, INPP5A, MIF, CSF2, TYMP, CCND1, ERCC4, SPRR1A, PIK3CA, LMNA, FH, GTF2H5, FASLG, NTHL1, ATM, MAL, DICER1, KRT8,
HIF1A, TSC22D1, ABCG8, MAX, HEATR3, CA2, RASGRP1, OXT, MKI67, PPP6C, TRPS1, NRAS, TSHR, GRB7, MMP1, ACSL1, KIT, PTGER1, KYAT1, CARD18, HGF, WHR1, KDR, RPL3, TLR4,
MTOR, IL1B, CEACAM1, NOS3, PKM, FGFR3, RPS14, ACTRT1, HLA-B, SYCP1, ING1, KRT1, URI1, ITGA5, GPX3, KNSTRN, PPARGC1B, RAN, KRT5, AZGP1, RBP1, NFKB1, KRT10, DDB2, PTPN22,
ZNF365, PSMA4, XDH, CKB, NOTCH3, GSTT1, TCF7L2, MIR146A, VHL, KLF5, TYR, CCDC88B, ACTG1, MIR494, POLE, RAD52, DDR2, SMARCA4, TPI1, PTCH2, RASA1, SLC39A6, MT-CO1, HERC2, CYP26A1,
BIRC5, MYC, UBA7, STAT3, MUC2, PTN, CTSC, CDKN1B, AREG, FAT4, CDKN2B-AS1, GMPR2, HCAR2, MIR511, GDA, ACTN4, CSNK2B, GATA3, ZBTB7B, RAC1, STK11, RET, VTI1A, CCL2, DAPK1,
SIRT3, BACH2, AQP1, RASGRF2, GJB2, MIR224, FGFR1, TNS3, TNF, UGT2B17, PYCARD, LATS1, KRAS, YWHAZ, PMS1, ALOX12B, CSNK2A2, HBA1, PADI6, THRSP, STN1, HCAR3, MIR369, TP63, PTK2,
GPX4, LSR, LORICRIN, HSPD1, SCD, PHB1, HSPB1, UBE2I, HNRNPA1, TUBB2B, GAST, GGT1, PTPN14, WNT10A, GSTM1, KRT17, EFEMP2, TMEM37, GSS, APOBEC3B, KRT71, SDHAF2, CYP7B1, SLC12A2, MVK,
SMARCC1, MLH3, LGR6, SOD2, CDKN2A, DEF8, RASSF1, PPARG, RALY, SELENBP1, RNF6, BAP1, PLK2, POLH, CREBBP, BRCA2, PIK3R1, DES, TYMS, EFEMP1, SEM1, CORO1A, SEC16A, EP300, DOCK8,
IL6, UMPS, ERBB2, BRD4, MIR155, PRLR, TNFRSF10B, MIR432, FABP4, KRT14, TERC, XPC, TSC1, TYRP1, EPCAM, PTEN, JDP2, RAMP2, DNAH11, MIR370, FHIT, NUTM1, PTGS2, IRF4, NLRP1,
CEBPA, CTTN, SPP1, TP53, WRAP53, EEF2, ANXA2, PRKCD, MIR127, HDAC2, ARID1A, GSTP1, PPARA, DDR1, KRT20, FGF9, MIR30A, EGF, GATM, DUSP6, NOTCH1, FGF10-AS1, CYP2A6, MGP, DCC,
SGK1, CDK4, BLM, SRSF2, HLA-DQA2, MRPL13, PRTFDC1, FN1, LRFN2, BCL2, BASP1, SLC17A9, PMS2, FERMT1, HMGCR, CYP2E1, ADCY5, SFN, LZTS1, CLPTM1L, FURIN, NOTCH2, CYP1B1, IVL, IL6ST,
XRCC3, APOE, CTSS, KMT2A, WRN, TNFRSF10A, SOX2, MIR10A, MC1R, PPIA, PAWR, SLC25A10, SDHD, EGFR-AS1, APOA1, MET, DKC1, SPINT2, PLAUR, SCARB1, LPA, HDAC1, CYLD, XBP1, ACKR3,
PTGS1, APC, MPLKIP, MMP14, RPL6, MERTK, SERPINA1, EPHX1, PADI4, SLC6A17, WWOX, SPMIP7, GLI2, PLAU, CDC42, LINC00513, LY96, FOXP1-IT1, MT1A, ERCC3, ABL1, PEBP1, COL5A1, SELENOP, IFNA2,
ERCC5, GPX1, IL7, MSLN, S1PR1, CASP8, IFNA1, MLH1, XPA, MIR410
